371 min post first-cleavage Ce
Caenorhabditis elegans, WormBase development annotations

The time period encompassing the 371st minute post first cleavage at 20 Centigrade with respect to Sulston's lineage tree.

Identifier: WBls:0000482
Parent terms: is a occurrent; is a C. elegans life stage occurring during bean embryo; part of bean embryo Ce

Genes expressed at this stage: WBPaper00040986 (56):
- nhr-25 (Nuclear hormone receptor family member nhr-25)
- elt-6 (Transcription factor elt-6)
- madf-10 (MADF domain-containing protein)
- cdc-5L (Cell division cycle 5-like protein)
- moe-3 (CCCH-type zinc finger protein moe-3)
- glp-1 (glp-1/Notch intracellular domain)
- nhr-49 (NR LBD domain-containing protein;Nuclear hormone receptor family member nhr-49)
- eor-1 (C2H2-type domain-containing protein;Zinc finger protein)
- rbm-26 (C3H1-type domain-containing protein;RRM domain-containing protein)
- ttx-3 (LIM/homeobox protein ttx-3)
- tbx-8 (T-box transcription factor tbx-8)
- elt-1 (GATA-type domain-containing protein;Transcription factor elt-1)
- unc-130 (Forkhead box protein unc-130)
- pha-4 (Defective pharyngeal development protein 4)
- attf-4 (AT hook-containing protein attf-4)
- lin-26 (Transcription factor lin-26)
- dsl-1 (Delta-like protein dsl-1)
- nfyb-1 (Nuclear transcription factor Y subunit nfyb-1)
- C50F7.5 (Basic proline-rich protein)
- nhr-23 (Nuclear hormone receptor family member nhr-23)
- alr-1 (Homeobox ARX homolog alr-1)
- egl-27 (Egg-laying defective protein 27;GATA-type domain-containing protein)
- fkh-4 (Forkhead box protein fkh-4)
- sup-37 (C2H2-type domain-containing protein)
- tps-2 (Alpha,alpha-trehalose-phosphate synthase;Trehalose-6-phosphate phosphatase C-terminal domain-containing protein)
- R144.3 (C2H2-type domain-containing protein)
- ceh-21 (Homeobox protein ceh-21)
- egl-5 (Homeobox protein egl-5)
- myrf-2 (Myelin regulatory factor homolog 2, N-terminal)
- lsy-27 (Zinc finger protein lsy-27)
- nhr-69 (Nuclear hormone receptor family member nhr-69)
- ceh-43 (Homeobox domain-containing protein;Homeobox protein ceh-43)
- gadr-1 (pseudo)
- cep-1 (Transcription factor cep-1)
- pal-1 (Homeobox protein pal-1)
- nhr-171 (Nuclear receptor domain-containing protein)
- mnm-2 (Zinc finger protein mnm-2)
- F21D5.9 (C2H2-type domain-containing protein)
- sdz-28 (BTB domain-containing protein)
- ama-1 (DNA-directed RNA polymerase II subunit RPB1)
- nhr-68 (NR LBD domain-containing protein;Nuclear hormone receptor family member nhr-68)
- ges-1 (Gut esterase 1)
- mab-5 (Homeobox protein mab-5)
- ceh-41 (Homeobox domain-containing protein)
- lin-39 (Homeobox protein lin-39)
- ceh-6 (Homeobox protein ceh-6)
- zip-8 (bZIP transcription factor 8)
- dhhc-10 (Palmitoyltransferase)
- C25D7.10 (TPT domain-containing protein)
- cnd-1 (Neurogenic differentiation factor 1)
- saeg-2 (Suppressor of activated egl-4 protein 2)
- pgp-3 (Multidrug resistance protein pgp-3)
- swsn-7 (ARID domain-containing protein;SWI/SNF chromatin remodeling complex subunit swsn-7)
- rad-54.L2 (Helicase ARIP4;Helicase ATP-binding domain-containing protein)
- die-1 (C2H2-type domain-containing protein)
- ceh-16 (Homeobox protein engrailed-like ceh-16)
